# RNA stem-loop binding

Organism: Rattus norvegicus
Source: Gene Ontology annotations
Aspect: molecular function
Evidence codes: IBA biological aspect of ancestor; IDA direct assay; IEA electronic annotation; ISO sequence orthology; ISS sequence or structural similarity

Binding to a stem-loop in an RNA molecule. An RNA stem-loop is a secondary RNA structure consisting of a double-stranded RNA (dsRNA) stem and a terminal loop.

Genes annotated directly (4):
- Eif4a3 (eukaryotic translation initiation factor 4A3): enables, IDA PMID:21685449
- Fmr1 (fragile X messenger ribonucleoprotein 1): enables, ISS; ISO
- Rc3h1 (ring finger and CCCH-type domains 1): enables, IBA; IEA; ISO
- Zc3h12a (zinc finger CCCH type containing 12A): enables, ISS; IEA; ISO

Genes annotated directly: enables, IEA; ISO (6):
Dazap1 Ddx56 Dhx9 Eprs1 Larp6 Mettl16

Genes annotated directly: enables, ISO (6):
Arid5a, Rc3h2, Cpeb3, Csde1, Myh10, Ddx3x

Identifier: GO:0035613
Synonyms: RNA hairpin binding; RNA hairpin loop binding
Parent terms: is a RNA binding
